# TGBC18TKB

Organism: Homo sapiens
Source: Harmonizome dataset DepMap CRISPR Gene Dependency
Set type: cell line
Association: gene-cell line associations by sensitivity of cell line to gene knockdown
Measurement: relative cell proliferation

Ampullary Carcinoma cell line (Cancer Dependency Map)

Genes (318):
PIF1, AKAP8, NIBAN2, FBXL18, ZNF699, AJUBA, MPI, RIMKLB, SACK1H, TAC1, ABRAXAS2, PLPPR4, CATSPERH, TRAPPC14, SNX15, ALDH18A1, SGO2, SPOP, VAC14, SPACDR, CABIN1, EML3, NADK2, IQGAP1, SPINT2,
CDK8, PBRM1, ZBTB7B, TIAL1, WDR89, B3GALT5, RHOBTB3, TTC5, SEPTIN11, MAJIN, CDC50A, GNB1, TGFBR1, MTR, LATS2, CEP120, FHL2, TMEM132E, RIT2, PLAAT3, FOXN2, CHMP1A, TCTN3, HACL2, TXNDC17,
HNRNPA3, ARHGAP29, EIF2AK4, CCL14, CCDC25, MED13, TRIP12, CCL7, PGP, HMGXB3, DHX29, EGR1, KIF20B, SEBOX, FOLR1, MMACHC, NONO, FCHO2, OR52B6, FAM120A, EFCAB5, TESMIN, MED16, G6PD, NF2,
SNX20, CCL16, SUCO, TAL2, LBHD1, TMEM98, GDI2, VTN, PUM1, REV1, SIN3B, MIGA2, DCPS, PPME1, CCSER2, KRT72, ASNS, OR11H4, CABP4, TAF15, DHRS13, BARHL2, ZC3H4, YLPM1, FH,
TPK1, ITGA5, CTNNB1, MTRR, RIMBP3, ZC4H2, POU3F3, CNOT7, RLIM, ERI1, AMBRA1, FOXN1, STIP1, POLE4, ZNF668, VPS13A, SIDT1, ARHGEF1, HERC2, CCDC144A, TCF7L2, H3-3B, MAPK6, ST6GALNAC5, LCOR,
RAB35, VCPIP1, GGNBP2, DCAF4, EIPR1, ZNF142, NOSIP, APC, WDR4, MED25, FIG4, TRIM28, PML, CAPNS2, SMAD3, AASDHPPT, MED23, ERCC6L, HSP90AA1, ERBB2, ZRANB3, SLC29A2, OR52E2, RBIS, LYRM9,
C1orf162, SND1, SOX9, C1orf210, VEGFB, DIAPH3, TADA2B, ANAPC13, FKBP2, OR6C76, NLRP2, SIPA1, PARN, DTX2, MPST, EGFR, CLIC6, CCL18, SCGB1D2, DENND4C, ATG4C, TIFAB, VPS26A, NPC2, ARNT,
ZNF2, ABCC1, CNOT4, CASTOR2, DYNC2I2, SLC22A12, AHR, ASB12, LTB, SDHA, SDHAF1, PMM2, NEUROG1, PPP3R2, RRP36, MPRIP, CCNB2, SPATA12, OR6N2, PGM3, C8orf34, DTX3, ARHGAP23, OTOA, WASF2,
KAT2A, FUBP3, SLC22A25, RASGRP2, SUPT20H, TRPT1, BAD, ZNF611, DIXDC1, TLE5, INTS13, HMGB2, C1QL2, MTCH2, SEPHS1, MAGEA4, PARVG, CHGB, AARD, PTPRCAP, LDHA, SPPL2A, CCNC, HELZ, NMUR2,
KCNK7, SH3BGRL3, CMIP, ENOSF1, KEAP1, PDK2, KRT1, THRAP3, LTBP3, CFAP410, MACO1, CYLD, POLE3, BATF2, LCMT1, ALDOC, RABIF, FLII, EDC3, CPT1A, FIZ1, MYL6, SLC22A6, MIMS1, GAL,
EOLA1, GSR, TRNAU1AP, ASPM, MYO19, USP14, FMNL3, OR10A3, GRK2, SLC22A17, GNPNAT1, H3C11, FAHD2B, KMT2A, OR2A25, LCE1D, ITGB7, RBP2, OTUD5, MDH1, OR10G2, VEZT, ABCD4, UXS1, CABP5,
TAF5L, OTUB1, SLC38A2, CDC42BPG, ZNF646, RPIA, OR6C1, PLEK, LGALS9, AMOTL2, PTDSS1, ARHGAP10, ADAMTS9, CCL13, TECPR1, NUPR2, ARMC5, HNRNPH3, POTEM, TBC1D8, DCTN1, TOX4, TMEM253, NPC1, SAP30,
PCYT2, AHNAK, DNAJC18, COL5A3, LRRC37A2, TADA3, NUDT8, DDX60L, HNRNPA2B1, UNC119, TOMM70, POU3F1, GRHL2, SPATA6, SH3RF1, ANKRD49, TEX46, SDHAF3

Link: https://depmap.org/portal/cell_line/ACH-002023
